Organism: Homo sapiens
Source: ChEA3 tissue library, liver
Content: genes co-expressed with the factor in samples of this tissue

Co-expressed genes (300):
ZNF891, ZNF512, UHRF2P1, ZFP90, PDPR, CSNK1G1, AC009120.3, SPDYE1, KIF27, ZNF785, CCDC180, CROCCP3, LRRC37BP1, PARGP1, POLR1HASP, RPL23AP34, RAB40A, SMG1P6, HAPSTR1, CA5B, RP11-252A24.2, RP11-353N4.5, CASP8AP2, OR2A1, NBPF1,
NBPF5P, ZNF518A, LASP1NB, SPDYE2B, RP11-274B21.13, DNAAF4, CCDC150P1, LRP2BP, EIF4ENIF1, RP11-295P9.13, AC092835.2, CC2D2B, ZNF19, HMGN2P28, TAOK1, CTD-2207L17.1, RP11-303G3.6, RP11-551L14.4, ADAM20P1, CTC-250P20.2, AC005154.7, AC018804.6, RP5-1173I20.1, BMS1P1, AC156455.2,
DNM1P51, RP3-449O17.1, RP11-266K4.1, CTD-2666L21.1, C2orf92, GUSBP1, API5P2, UBE2Q2P1, CHRNB2, NFATC3, CSPG4P11, BMS1P22, FAM91A3P, SLC25A24P1, SDHAP1, GNRHR, RP11-848G14.2, AC004381.8, RP11-885B4.2, RP11-795F19.5, STRIP1, BMS1P4, BMS1P2, AF011889.5, RP11-1277A3.2,
ANKRD20A17P, BP-2171C21.2, ADIPOQ, CREB1, LINC01347, RP11-123K3.4, ZNF322, AC000095.12, ZC3H12B, ADAD2, INSL6, PDPK2P, ZNF705EP, CEP164P1, YTHDF3, RP11-330M2.4, DCP1A, ANKRD7, RP11-295H24.3, DEFB109D, ENPP7P4, PCBP2P1, ZNF154, VDAC1P8, RP11-100G15.12,
ANKRD18A, HNRNPA1P62, BCLAF3, RP4-614O4.11, PFN1P6, RP13-210D15.4, RP11-343C2.9, CCDC179, RP11-458D21.5, HSD3BP5, SCAMP1, CHFR, RP11-508N22.9, FAM91A1, RP11-23J9.6, RP11-23J9.7, RPSAP41, RP11-495P10.10, PCBP2, RP11-407P15.1, SVIL2P, SPINK7, HSFY2, MRPL35P3, PFN1P4,
MYLK4, RP11-157L3.6, ULK4P2, BP-2189O9.2, RP11-403I13.4, GPR79P, SLC71A3P, SPDYE18, CERS6, RPL13P6, ST3GAL1P1, PARG, CTD-2313N18.7, BMS1P21, UBE2L2, FER1L5, NKAPP1, PFN1P3, AC005779.2, RP11-84A14.6, XX-FW81066F1.2, RP11-382B18.5, RPL23AP51, HMGN2P35, AC010642.2,
LRRC77P, ENPP7P7, CCL27, RAB40AL, MUC22, CSNK2A3, SCGB1A1, CLCP1, IDI2, EEF1DP2, FAM25A, SLC30A5, PPP1R2P2, HCG22, H3P4, FAM238A, RP11-403I13.9, RP11-403P17.5, RP3-454G6.2, OR5BK1P, METTL6, RP11-369J21.13, RP11-343C2.7, CTD-2547E10.6, CCDC192,
RP11-98L12.2, BMS1P3, SEC22B, AC007228.8, GLUD1P6, RP11-403F21.4, MED28P7, RP11-697N18.3, GJA9, VPS11, RP11-741G21.1, RPS21P4, TRIM26BP, SMURF2P1, RP11-496H1.1, RP5-937E21.8, PRIM2, HMGN2P27, FADS2B, AC018735.1, RBBP4P2, VSTM2A, PSPC1P1, ROCK1, CTD-2285G11.1,
PRSS51, RP11-25H11.1, TSSK1B, RP11-342A23.1, NUS1P2, ZNF969P, RP11-551L14.8, PGBD4P3, CCPG1, ENPP7P1, CLCA4, PDXDC1, ZNF705A, AC007389.1, AL365273.1, RP11-15B24.3, R3HDM2, H3-7, CH17-478G19.2, IMPA1P1, HLA-L, RP4-777O23.3, ULK4P1, MIPEPP3, TMED11P,
OR5AK2, RP11-346J10.2, GOLGA8M, RP11-128B16.5, RP11-307N16.6, ATE1OSP, ASB15, ZNF839, IFITM4P, ST13P5, TEX12, RP11-73B2.6, OFD1P6Y, FAM238B, RP11-27I1.4, TAS2R12P, AC023908.1, BMS1P7, SLC6A21P, ADRB3, OR6M3P, AC243587.1, HMGN2P5, AC010091.1, RP11-322E11.6,
RP11-10G12.2, XX-CR54.1, DUXAP8, CLDN34, RP11-69H7.2, ZNRF2P2, SUGT1P3, AC073135.8, CICP6, RSU1P3, OR5BT1P, DEFB109B, ZNF550, RP3-465N24.5, AC092798.2, RP11-1221G12.2, RP11-553K23.2, PTCHD3P1, CCDC200, LMAN1L, PDZK1P1, CALML3, AC093642.5, RP11-505K9.4, FAM25BP,
RP11-6B6.3, RP11-611O2.3, ANTXRLP1, PSMB3P2, ZNF608, AC130709.1, TMEM231, OR6E1P, RP11-497H16.7, RNF2P1, RP11-236F9.2, ZFP92, RP11-572F4.1, ESRRAP2, OR5AK1P, RP11-723O4.3, ZP3RP, HMGN2P38, PPIEL, GCSHP3, RP11-727A23.1, RP11-605P22.1, TRGV1, RP11-212P7.1, RP11-478C6.2

Transcription factor: ZNF605 (zinc finger protein 605)
